flavin adenine dinucleotide binding
Gallus gallus, Gene Ontology annotations

Binding to FAD, flavin-adenine dinucleotide, the coenzyme or the prosthetic group of various flavoprotein oxidoreductase enzymes, in either the oxidized form, FAD, or the reduced form, FADH2.

Identifier: GO:0050660
Synonyms: FAD or FADH2 binding; flavine-adenine dinucleotide binding
Parent terms: is a nucleotide binding; is a anion binding
Child terms with annotated genes: FAD binding (36)
Aspect: molecular function
Evidence codes: IBA biological aspect of ancestor; IEA electronic annotation; ISS sequence or structural similarity

Genes annotated directly (2):
- ILVBL (ilvB acetolactate synthase like): enables, IBA
- XDH (xanthine dehydrogenase): enables, IEA; ISS

Genes annotated directly: enables, IEA (35):
IVD, A0A8V0Z9H7, ACAD11, NOS3, PIPOX, LOC770996, DHCR24, TXNRD2, DUS4L, CHDH, KDM1B, DUS2, TXNRD1, SQLE, D2HGDH, FMO4, DM5L, DUS1L, ACAD8, ACAD9, COQ6, LOC121108947, KMO, MTO1, LOC100857694,
DUS3L, AOX2, AGPS, POR, FMO3, AOX1, ETFA, SDHA, ACADSB, ACADS

Genes annotated directly: enables, IEA; IBA (13):
- LDHD (lactate dehydrogenase D)
- KDM1A (lysine demethylase 1A)
- ACOX2 (acyl-CoA oxidase 2)
- LOC420562 (probable acyl coa dehydrogenase 6-like)
- GSR (glutathione-disulfide reductase)
- GCDH (glutaryl-CoA dehydrogenase)
- ACOX3 (acyl-CoA oxidase 3, pristanoyl)
- TXNRD3 (thioredoxin reductase 3)
- ACADL (acyl-CoA dehydrogenase, long chain)
- DLD (dihydrolipoamide dehydrogenase)
- NOS2 (nitric oxide synthase 2)
- NOS1 (nitric oxide synthase 1)
- ACOX1 (acyl-CoA oxidase 1)

Genes annotated directly: enables, IBA; IEA (5):
- AIFM2 (apoptosis inducing factor, mitochondria associated 2)
- FOXRED2 (FAD dependent oxidoreductase domain containing 2)
- GFER (growth factor, augmenter of liver regeneration)
- MTRR (5-methyltetrahydrofolate-homocysteine methyltransferase reductase)
- NDOR1 (NADPH dependent diflavin oxidoreductase 1)

Further genes annotated to more specific terms (20):
- AIFM1 (apoptosis inducing factor, mitochondria associated 1)
- CRY1 (cryptochrome circadian regulator 1)
- CRY2 (cryptochrome circadian regulator 2)
- CYB5R2 (cytochrome b5 reductase 2)
- DAO (D-amino acid oxidase)
- ERO1A (endoplasmic reticulum oxidoreductase 1 alpha)
- ERO1B (endoplasmic reticulum oxidoreductase 1 beta)
- LOC395100 (cryptochrome 4)
- MICAL1 (microtubule associated monooxygenase, calponin and LIM domain containing 1)
- MICAL2 (microtubule associated monooxygenase, calponin and LIM domain containing 2)
- MICAL3 (microtubule associated monooxygenase, calponin and LIM domain containing 3)
- MMACHC (methylmalonic aciduria (cobalamin deficiency) cblC type, with homocystinuria)
- NQO2 (NAD(P)H quinone dehydrogenase 2)
- PCYOX1 (prenylcysteine oxidase 1)
- PRODH (proline dehydrogenase 1)
- PRODH2 (proline dehydrogenase 2)
- QSOX1 (quiescin Q6 sulfhydryl oxidase 1)
- SQOR (sulfide quinone oxidoreductase)
- STEAP3 (STEAP3 metalloreductase)
- STEAP4 (STEAP4 metalloreductase)
